Organism: Arabidopsis thaliana
Source: Gene Ontology annotations
Aspect: biological process
Evidence codes: IBA biological aspect of ancestor; IDA direct assay; IEA electronic annotation; IMP mutant phenotype

Genes annotated directly (6):
- AMT1;1 (ammonium transporter 1;1): involved in, IMP PMID:17026539; IMP PMID:23463773; IEA; IBA
- AMT2 (ammonium transporter 2): involved in, IEA; IBA
- AMT1;3 (ammonium transporter 1;3): involved in, IMP PMID:17026539; IMP PMID:23463773; IEA; IBA
- AMT1;4 (ammonium transporter 1;4): acts upstream of or within, IDA PMID:19073648 | involved in, IEA; IBA
- AMT1;2 (ammonium transporter 1;2): involved in, IEA; IBA
- AMT1;5 (ammonium transporter 1;5): involved in, IEA; IBA

Complexes and other annotated entities (4):
- AMT1-3 homotrimer: involved in, IMP PMID:17026539
- AMT1-1 - AMT1-3 heterotrimer, variant 1: involved in, IMP PMID:23463773
- AMT1-1 - AMT1-3 heterotrimer, variant 2: involved in, IMP PMID:23463773
- AMT1-1 homotrimer: involved in, IMP PMID:17026539

GO term: ammonium transmembrane transport
The process in which ammonium is transported across a membrane. Ammonium is the cation NH4+.
Identifier: GO:0072488
Synonyms: ammonium membrane transport
Parent terms: is a transmembrane transport; is a nitrogen compound transport
